# catecholamine biosynthetic process

Organism: Mus musculus
Source: Gene Ontology annotations
Aspect: biological process
Evidence codes: IEA electronic annotation; ISO sequence orthology

The chemical reactions and pathways resulting in the formation of any of a group of physiologically important biogenic amines that possess a catechol (3,4-dihydroxyphenyl) nucleus and are derivatives of 3,4-dihydroxyphenylethylamine.

Genes annotated directly (2):
- Crhr2 (corticotropin releasing hormone receptor 2): involved in, ISO
- Th (tyrosine hydroxylase): involved in, IEA; ISO

Further genes annotated to more specific terms (19):
- Snca (synuclein, alpha)
- Agtr2 (angiotensin II receptor, type 2)
- Epas1 (endothelial PAS domain protein 1)
- Slc6a3 (solute carrier family 6 (neurotransmitter transporter, dopamine), member 3)
- Gata3 (GATA binding protein 3)
- Tgfb2 (transforming growth factor, beta 2)
- Nr4a2 (nuclear receptor subfamily 4, group A, member 2)
- Gpr37 (G protein-coupled receptor 37)
- Atp7a (ATPase, copper transporting, alpha polypeptide)
- Gch1 (GTP cyclohydrolase 1)
- Hand2 (heart and neural crest derivatives expressed 2)
- Dao (D-amino acid oxidase)
- Agtr1a (angiotensin II receptor, type 1a)
- Cyp2d22 (cytochrome P450, family 2, subfamily d, polypeptide 22)
- Insm1 (insulinoma-associated 1)
- Kl (klotho)
- Pnmt (phenylethanolamine-N-methyltransferase)
- Ddc (dopa decarboxylase)
- Dbh (dopamine beta hydroxylase)

Identifier: GO:0042423
Synonyms: catecholamine anabolism; catecholamine biosynthesis; catecholamine formation; catecholamine synthesis
Parent terms: is a catecholamine metabolic process; is a catechol-containing compound biosynthetic process; is a biogenic amine biosynthetic process
Child terms with annotated genes: dopamine biosynthetic process (12); epinephrine biosynthetic process (2); norepinephrine biosynthetic process (8)
